PMC8990217-mmc10.xlsx-DUX4 APMS-PreyGene DUX4
Homo sapiens, Enrichr library Rummagene transcription factors

Study: PMC8990217
Set type: gene sets mined from supplementary tables of open-access papers
Resource: https://rummagene.com/

Genes (21):
ASH2L SATB2 SMARCB1 MED8 SF3B6 MED12 TRRAP MED14 MED17 MED15 MED10 MED24 MED4 MED16 MED23 WDR5 CHD8 MED1 RBM33 MED27 MED25
